Organism: Mus musculus
Source: Mouse Genome Informatics, Mammalian Phenotype annotations of single-gene genotypes

Genes whose perturbation gives this phenotype (19):
- Ar (androgen receptor): Ar<Tfm>/Y PMID:5452809
- Bmf (BCL2 modifying factor): Bmf<tm1Rjd>/Bmf<tm1Rjd> PMID:19841067
- Cdkn1c (cyclin dependent kinase inhibitor 1C): Cdkn1c<tm1Kat>/Cdkn1c<tm1Kat> PMID:10731669
- Cga (glycoprotein hormones, alpha subunit): Cga<tm1Sac>/Cga<tm1Sac> PMID:7544315
- Dh (dominant hemimelia): Dh/Dh
- Dhx58 (DExH-box helicase 58): Dhx58<tm1Aki>/Dhx58<tm1Aki> PMID:20080593
- Epha1 (Eph receptor A1): Epha1<tm1Sld>/Epha1<tm1Sld> PMID:18802966
- Fshr (follicle stimulating hormone receptor): Fshr<tm1Mha>/Fshr<tm1Mha> PMID:10803590
- Gpc3 (glypican 3): Gpc3<tm1Fil>/Gpc3<tm1Fil> PMID:10402475
- Igf2r (insulin-like growth factor 2 receptor): Igf2r<tm1Wag>/Igf2r<+> PMID:7984240; Igf2r<tm2Arge>/Igf2r<+> PMID:8806828; Igf2r<tm1Arge>/Igf2r<+> PMID:8806828; 3 more
- Kitl (kit ligand): Kitl<Sl-Clo>/Kitl<Sl-Clo>
- Lhfpl2 (lipoma HMGIC fusion partner-like 2): Lhfpl2<vgim>/Lhfpl2<vgim> PMID:26964900
- Lztfl1 (leucine zipper transcription factor-like 1): Lztfl1<tm1Zpl>/Lztfl1<tm1Zpl> PMID:30423168; Lztfl1<tm1.1Zpl>/Lztfl1<tm1.1Zpl> PMID:30423168; Lztfl1<tm1.3Zpl>/Lztfl1<tm1.3Zpl> PMID:30423168
- Mertk (MER proto-oncogene tyrosine kinase): Mertk<tm1Grl>/Mertk<tm1Grl> PMID:18393392
- Ovol1 (ovo like zinc finger 1): Ovol1<tm1Efu>/Ovol1<tm1Efu> PMID:9808631
- Pax8 (paired box 8): Pax8<tm1Pgr>/Pax8<tm1Pgr> PMID:17082261
- smk: smk/smk
- us (urogenital syndrome): us/us PMID:7906966
- Vangl2 (VANGL planar cell polarity 2): Vangl2<Lp>/Vangl2<+> PMID:20562861; Vangl2<Lp-2J>/Vangl2<+>; Vangl2<Lp>/Vangl2<Lp> PMID:22363783; 1 more

Further genes annotated to more specific terms (1):
- Lrp2 (low density lipoprotein receptor-related protein 2)

Phenotype: vagina atresia
imperforation or occlusion of the vagina, or adhesion of the walls of the vagina
Identifier: MP:0001144
Synonyms: colpatresia; complete failure of vagina opening; fused vagina opening; imperforate vagina; vaginal atresia
Parent terms: is a abnormal vagina orifice morphology
Child terms with annotated genes: vaginal septum (1)
